Gene set: GOBP_L_LEUCINE_IMPORT_ACROSS_PLASMA_MEMBRANE
Species: Mus musculus
Database: MSigDB 2026.2.Mm, GO biological process
Description: L-leucine import across plasma membrane
Exact source: GO:1903801

Members (7):
Slc3a2 Slc43a1 Slc43a2 Slc6a14 Slc7a4 Slc7a5 Slc7a8
